Organism: Homo sapiens
Source: KEA3, ARCHS4.coexp library
Content: genes co-expressed with the kinase across public RNA-seq samples

Co-expressed genes (300):
A3GALT2, ABCC6P1, ABCD3, ACCSL, ACTL8, ADAD1, AFAP1, APOD, ATP6V0E2, AZIN1, BAALC, BCAN, BCL2L10, BEX1, BOD1, BPNT2, BTBD3, BTG4, C1DP2, C1DP4, C1QL1, CA10, CA5B, CAVIN1, CD99,
CFAP58, CFC1, CHGB, CNTN4, COL12A1, COL1A1, COL1A2, COL20A1, COL4A2, COL5A1, COL6A1, COL6A2, CRIM1, CRMP1, CRYBA2, CSPG4, CYP4F24P, CYSTM1, DCDC2, DMRTB1, DNER, DNM1P51, DNMT1, DOT1L, DPPA3,
DPPA3P2, DPPA5, DUXA, DYNLT3, E2F6, EBLN1, EFEMP2, EHD3, EIF4A3P1, ELAPOR1, ELL2, EP400P1, EPN2, ERLN, EVC, EXTL1, F10, FAM167A, FAM220A, FAP, FBN1, FEV, FIGLA, FKBP10, FOXR1,
FRMD4B, FUCA1P1, FXYD6, GAB1, GAD1, GALNT13, GC, GCG, GDF9, GEMIN5, GGA3, GNA12, GNG12, GNG2, GPAT3, GPHB5, GPR17, GTF2A1L, H1-12P, H1-8, HNRNPA1P8, HNRNPCL3, HNRNPCL4, HTRA1, ICA1,
IGHEP1, IGSF21, IL17B, INVS, IQCN, ITGA11, IZUMO1R, KCNA5, KCNIP1, KCTD15, KDM5D, KHDC1P1, KHDC3L, KIRREL1, KLF18, KLHL18, KPNA7, LAMA4, LAMB1, LAMC1, LEUTX, LHFPL3, LIMA1, LMTK2, LOXL2,
LOXL3, LOXL4, LRRC66, MAGED1, MAMLD1, MARCHF4, MBD3L2, MBD3L4, MBD3L5, MEGF11, MGAT4D, MICAL3, MKRN6P, MMP16, MMP17, MPP2, MRC2, MSRA, MTND6P18, MTOR, NAA11, NAV1, NCAPD2P1, NEK1, NENF,
NEU4, NEURL1, NLGN3, NLRP11, NLRP13, NLRP4, NLRP9, NPDC1, NPR3, NTN4, NXPH1, OLIG1, OOEP, OOSP2, OR8G5, P3H3, PABPC1P11, PABPN1L, PAM, PAPOLG, PCDHA2, PCDHGC3, PCP4L1, PCSK1N, PCSK2,
PDE1A, PDE8B, PDK4, PI4KAP1, PKD1L3, PLOD3, PLPP4, PLPPR1, PLPPR2, POU6F2, PPP2R3B, PRAMEF11, PRAMEF14, PRAMEF15, PRAMEF19, PRAMEF20, PRAMEF22, PRAMEF25, PRAMEF26, PRAMEF36P, PRAMEF4, PRAMEF5, PRAMEF6, PRAMEF9, PRKG2,
PRR20A, PRR20B, PRR20C, PRR20D, PRR20E, PRSS53, PTPRN, PTPRN2, PXDN, QRSL1P3, REC114, RFPL1, RIIAD1, RNF139, RPL31P58, RPS20P22, RUFY3, RUSC2, SAXO1, SCD5, SCG2, SCG5, SCN3A, SEC24D, SEMA5A,
SERPINE2, SEZ6L, SH2D4A, SH3BP4, SLC22A17, SLC6A5, SLC7A8, SMIM24, SPMIP9, SSTR1, SSU72L3, SSU72L4, STK32A, STPG2, SUPT20HL2, SYDE1, TANC2, TARBP1, TCF12, TCL1A, TECTA, TENT4A, TGFB1I1, TGM6, TIFA,
TIMP2, TM4SF4, TMEM176A, TMEM200A, TNR, TNS3, TPRX1, TPRXL, TPT1P1, TPT1P13, TRAM2, TRIB2, TRIM51BP, TRIM64EP, TRIM64FP, TRIM77, TRIM77BP, TRIO, TTR, TUBB7P, TUBB8, TUBB8B, TUBB8P10, TUBB8P4, TUBB8P7,
TUBB8P9, TUBBP5, TUSC3, UBTFL1, UBTFL3, UBTFL5, ULK4, USP2, VPREB1, VWA7, WEE2, WSCD1, ZAR1, ZAR1L, ZC2HC1B, ZNF469, ZNF623, ZNF679, ZNF735, ZNF840P, ZP2, ZP3, ZP4, ZSCAN4, ZSCAN5B

Kinase: STK32B (serine/threonine kinase 32B)
